Gene list: regulation of actin polymerization or depolymerization (GO:0008064)
Species: Danio rerio
Database: FishEnrichr library GO Biological Process 2018
Set type: genes annotated to a Gene Ontology biological process

Genes (15):
ssh2a, pfn2a, brk1, si:ch211-203d1, pfn1, ssh2b, ssh1b, eps8l3a, arhgap18, ssh1a, pfn2b, eps8a, eps8l1b, eps8l3b, si:ch211-176g13
